Organism: Homo sapiens
Source: Gene Ontology annotations
Aspect: biological process
Evidence codes: IDA direct assay; TAS traceable author statement

Genes annotated directly (3):
- TTLL3 (tubulin tyrosine ligase like 3): involved in, TAS
- TTLL8 (tubulin tyrosine ligase like 8): involved in, TAS
- TTLL10 (tubulin tyrosine ligase like 10): involved in, TAS

Shown not to apply (2):
- TTLL10 : involved in, IDA PMID:19524510
- TTLL3 : involved in, IDA PMID:19524510

GO term: protein polyglycylation
The addition of glycyl units covalently bound to the gamma carboxyl group peptidyl-glutamic acid.
Identifier: GO:0018094
Parent terms: is a peptidyl-glutamic acid modification
